Organism: Candida albicans SC5314
Source: Candida Genome Database phenotype annotations

Genes whose perturbation gives this phenotype (1):
- GLX3 (glutathione-independent methylglyoxalase): null, homozygous diploid, classical genetics PMID:24302734

Phenotype: resistance to chemicals: decreased (methylglyoxal)
Parent terms: is a resistance to chemicals: decreased
